Kinase: MELK (maternal embryonic leucine zipper kinase)
Species: Homo sapiens
Database: KEA3, BioGRID 2021 library
Content: binding partners from BioGRID

Interacting proteins (61):
AGAP1, ANKRD34A, BABAM1, CBY1, CD79B, CDC25B, CDC5L, CDK16, CGN, DCLK1, DENND1A, DENND4C, EIF4E2, EZH2, FAM110A, FAM110B, FAM53C, GIGYF1, H2BC21, HAVCR2, HDAC4, IL13RA2, KCTD3, KIF13B, KSR1,
LIMA1, LMNB1, LRFN1, MAGI1, MAPKAP1, MAPT, MAST3, MBP, MELK, MKI67, MLST8, MYC, P4HA2, PCDHGA5, PLAUR, PLEKHA4, PPM1H, PRG2, PROZ, RAB3IP, RC3H1, RHPN1, RTKN, SH3PXD2A, SIPA1L1,
SNX21, SPACA1, SRGAP2, SRSF12, SYDE1, TESK2, USP21, ZBTB21, ZNF622, ZNF638, ZNG1A
